Transcription factor: ZNF7 (zinc finger protein 7)
Species: Homo sapiens
Database: TFLink, small- and large-scale evidence

Targets (740):
AAMDC, AAR2, ABAT, ABL1, ACAA1, ACADSB, ACBD5, ACIN1, ACSL3, ACSL4, ACTB, ACTG1, ACTL6B, ADD3, ADGRB3, ADGRL1, ADH4, ADORA3, ADRM1, AFG2B, AFP, AIDA, AIF1, AK2, AKAP13,
AKAP14, ALDH3B1, ALDOC, ALK, ANG, ANKHD1, ANKRD18B, ANKRD27, ANKRD53, AOPEP, AP2A2, AP3B2, AP4M1, APC2, APLF, APOA2, ARFIP2, ARHGAP21, ARHGAP31, ARHGEF16, ARHGEF3, ARHGEF7, ARID1A, ARID5B, ARPP19,
ARSF, ASAP3, ASB1, ASB3, ASPHD1, ATOSA, ATP5MC3, ATP7B, AUP1, BANP, BARHL1, BBS2, BCAR3, BCAT2, BCKDK, BICDL1, BIRC7, BMF, BRAT1, BRD2, BROX, BTBD7, C11orf68, C12orf76, C16orf95,
C1GALT1C1, C1QTNF6, C2, C3orf52, C4orf46, C6orf62, C8A, CABIN1, CACYBP, CADM2, CALCRL, CAMK2D, CBFA2T3, CCDC124, CCDC159, CCDC25, CCDC69, CCDC88A, CCPG1, CD2AP, CDC25C, CDC42BPA, CDH1, CDK16, CDK5RAP1,
CDKL4, CDKN2AIP, CEBPB, CENPS, CENPS-CORT, CENPT, CEP164, CEPT1, CFAP206, CFAP57, CFAP96, CHD1, CHD2, CHGA, CHN2, CHRNB2, CHST9, CISD1, CITED4, CLCN4, CLHC1, CLIC1, CLK4, CLPB, CLYBL,
CNOT7, CNPY4, COX20, CPAMD8, CPE, CPLX2, CPNE8, CSK, CSNK1E, CSNK2B, CTBS, CTDSP1, CTNNA1, CTNNB1, CTSB, CTTN, CTXN2, CXXC5, CYB5R4, CYGB, CYP2C8, CYP2W1, DAPK2, DBF4, DDC,
DDX51, DDX55, DDX56, DET1, DGCR2, DHX16, DHX38, DIO2, DIP2B, DIPK1B, DISP3, DLC1, DMAP1, DNAJC11, DNM1L, DRAM2, DRAP1, DRD3, DTWD1, DTX4, DUSP19, DYNLT2B, EBAG9, ECHDC2, EEF1A1,
EEF1AKMT2, EEFSEC, EFEMP2, EFHD1, EGFL7, EIF2D, EIF4EBP3, ELK3, ELMO1, ELOVL1, ELP2, ENC1, ENDOV, ENO1, EPB41L2, EPHA1, EPHX1, EPS8, ERAP2, ESF1, ESPN, ETV3, EVI5, EXOC2, EXOC3L1,
F10, FAM135B, FAM151A, FAM227B, FAM53C, FBLN1, FBXL12, FBXO31, FBXO48, FBXW8, FDFT1, FEM1B, FGD4, FITM2, FMN1, FSAF1, FTL, FUT5, G3BP2, GABARAPL1, GAPDH, GAS7, GBE1, GCFC2, GCKR,
GCNT2, GDE1, GIT1, GLRA1, GLT8D2, GLUL, GM2A, GMNN, GOLGA8A, GOLPH3L, GPANK1, GPHN, GPHRB, GPR158, GPR19, GPR6, GPR78, GRK6, GRM1, GRM2, GSAP, GSTA4, GSTCD, GTF3C3, GTF3C5,
GUCY2C, GUSB, GVQW3, H2AC7, H2BC4, H4C1, H6PD, HAAO, HCFC2, HDAC2, HEBP2, HEG1, HEMK2, HERC1, HERC3, HES1, HEXIM1, HHATL, HINFP, HIRA, HK2, HLTF, HMGA1, HMGXB4, HMOX2,
HRCT1, HRH3, HS3ST2, HSP90AA1, HSPA1A, HSPA1B, HSPA8, HTD2, HTR1A, HTR5A, HTRA2, ID1, ID2, IFI30, IFITM5, IGFBP4, IKZF5, IL1B, IL1R1, IL1RAP, IMPDH2, INO80B, INO80B-WBP1, INTS12, INTS5,
IREB2, IRF9, ITGB5, IVD, JMJD1C, JUND, KCNB1, KCNC1, KCNH6, KCNK12, KCNQ1, KCTD20, KCTD6, KDM2B, KIF13B, KIF2A, KIF5B, KIFC3, KLB, KLF11, KLHDC4, KLHL20, KLHL26, KLHL7, KLK1,
KMT2C, KNL1, LAMC1, LANCL1, LARP1B, LDB1, LEMD3, LGALS3, LHFPL5, LIMA1, LMAN2, LMF1, LRFN3, LRP3, LRRC71, LRTM1, LSM4, LTBP4, LUC7L, LUC7L3, LYPLA2, MAD2L1, MAD2L1BP, MAN2C1, MANBAL,
MAP1LC3B, MAP3K12, MAP3K6, MAP3K8, MAP7D2, MAPK11, MAPK8IP1, MAPK8IP2, MAPKAP1, MARCHF4, MAZ, MCF2L, MCL1, MCM7, MEIS2, MEOX1, METAP2, METTL15, MGAT2, MGAT4A, MGST2, MIEF1, MLPH, MOB1B, MRPL13,
MRPL39, MRPL40, MRPL44, MRRF, MT1E, MT1M, MTA3, MTBP, MTERF2, MTERF3, MTF2, MTFP1, MTMR2, MTPN, MTR, MXI1, MYBPC1, MYG1, MYO1A, MYO1D, N4BP1, NAA35, NCBP3, NCOR2, NDUFAF1,
NDUFAF5, NDUFV2, NEK5, NEMP2, NET1, NFIB, NFYB, NHSL1, NIPA2, NKAIN1, NLE1, NME1, NME2, NMRAL1, NOC4L, NPLOC4, NPPB, NQO1, NR0B2, NR6A1, NREP, NRP1, NUBPL, NUCB2, NUDC,
NUDCD3, NUF2, NUTF2, OAS1, ODC1, OGDHL, OIT3, OPRM1, OR2T11, OS9, OSBP2, OSGEPL1, OSGIN1, OVGP1, P2RX6, PACS2, PAFAH2, PAWR, PAXIP1, PBLD, PCBP2, PCCA, PCDHB5, PCDHGB1, PCK2,
PCLAF, PDE4C, PDE4D, PDE8A, PDHA1, PDK4, PDSS1, PDXDC1, PEDS1, PEDS1-UBE2V1, PFKFB3, PGBD5, PGRMC2, PHACTR4, PHF11, PHF3, PHLDA1, PIERCE2, PIF1, PIK3R2, PIK3R3, PIM1, PIM3, PITX1, PLA2G6,
PLCB2, PLEKHA3, PLOD3, PNPT1, POU6F2, PPFIA3, PPFIBP1, PPM1N, PPP1R37, PPP2R5A, PPP4R3B, PPWD1, PRDM10, PRKAB2, PRKACA, PRLHR, PROKR1, PROSER1, PSMA3, PTDSS1, PTK2B, PTP4A2, PTPRK, PTPRN, PTPRS,
PTTG1IP, PXMP2, PXT1, PYGB, PYURF, RAB3IP, RALY, RANBP3, RBBP4, RBBP6, RBM15, RBM18, RBM23, RBSN, RESP18, REV1, REX1BD, RFX2, RGS5, RGS9BP, RIMOC1, RIPK1, RNASE4, RND2, RNF111,
RNF130, RNF14, RNF186, RNF2, ROR2, RPH3A, RPL13A, RPL22L1, RPL27, RPL36AL, RPLP2, RPS27A, RPS29, RPS5, RPS6KC1, RRP7A, RSF1, RSL24D1, RWDD2B, SAP30, SAR1A, SATB2, SCAMP5, SCG3, SCG5,
SCGN, SCN2A, SCRT1, SEC13, SELENOP, SERINC5, SERP1, SEZ6, SEZ6L2, SFT2D3, SGK1, SH2D4A, SH2D6, SH3BP1, SH3BP2, SH3BP5L, SH3YL1, SHF, SIAH1, SKIDA1, SLC12A1, SLC16A13, SLC16A3, SLC1A5, SLC22A4,
SLC25A10, SLC2A11, SLC35A2, SLC35H1, SLC38A1, SLC39A11, SLC39A3, SLC49A3, SLC66A3, SLC7A2, SLC7A5, SLC9A1, SLTM, SLX4IP, SMAD1, SMAD5, SMG1, SMOC1, SMU1, SMUG1, SNRPB, SNRPB2, SNTG1, SNX30, SORD,
SOX12, SPACA5, SPAG17, SPARC, SPON2, SRRM3, SRSF6, SSBP1, ST18, ST3GAL6, ST6GAL1, STARD10, STAT1, STAT3, STMN3, STRAP, STRIP1, STT3A, STXBP1, STYXL1, SUCLA2, SUGT1, SUPT3H, SVOP, SYNJ1,
SYP, SYT5, TACC2, TAF1, TAF1A, TAF6, TARDBP, TASOR, TBC1D2B, TBR1, TCF12, TDG, TDRD1, TFCP2, TGFBI, TGS1, THAP12, TIMM10B, TIPE1, TKT, TLR3, TM9SF4, TMCC1, TMCC3, TMEM101,
TMEM120A, TMEM14C, TMEM169, TMEM179, TMEM181, TMEM219, TMEM242, TMEM260, TMEM267, TMEM268, TMEM68, TMIGD3, TMOD3, TMX3, TNIP1, TOP3B, TOR1AIP1, TP53I11, TP53I13, TPH2, TPT1, TRAK1, TRAM1, TRIM28, TRIM35,
TRIM36, TRIM67, TRIM69, TRIM74, TRIM8, TRIP4, TRMT10C, TRNAU1AP, TSEN15, TSLIG1, TSLIG3B, TSPAN10, TSSK3, TTI2, TUBGCP3, TVP23B, TXNL4A, UBE2G2, UBL5, UBXN7, UGT2A3, UMODL1, UNC13A, UNC80, UQCC6,
USP3, USP46, UTP11, UTRN, UTS2B, VAT1, VDAC1, VGF, VPS13C, VWC2L, WDR31, WDR36, WDR5, WDR59, XTBD1, XYLB, YIF1A, YLPM1, YOD1, YWHAQ, ZBTB25, ZBTB38, ZCCHC7, ZER1, ZMYND11,
ZNF133, ZNF148, ZNF165, ZNF182, ZNF280D, ZNF329, ZNF343, ZNF385C, ZNF593, ZNF707, ZNF805, ZNF843, ZNF846, ZNFX1, ZNHIT1
